Set: ephrin receptor signaling pathway (GO:0048013)
Species: Danio rerio
Database: FishEnrichr library GO Biological Process GeneRIF
Set type: genes linked to the term through PubMed papers that mention both

Genes (11):
- 192346
- vegfaa (vascular endothelial growth factor Aa)
- pak2a (p21 protein (Cdc42/Rac)-activated kinase 2a)
- rasa1a (RAS p21 protein activator (GTPase activating protein) 1a)
- ephb4a (eph receptor B4a)
- sulf1 (sulfatase 1)
- efnb2a (ephrin B2a)
- epha4a (eph receptor A4a)
- efnb2b (ephrin B2b)
- ptpro (protein tyrosine phosphatase receptor type O)
- ephb4b (eph receptor B4b)
